Organism: Mus musculus
Source: miEAA, GO Annotations indirect mature

microRNAs (18):
mmu-miR-466f-3p, mmu-miR-92b-3p, mmu-miR-3084-3p, mmu-miR-7052-3p, mmu-miR-676-3p, mmu-miR-6380, mmu-miR-466q, mmu-miR-363-3p, mmu-miR-7211-5p, mmu-miR-467f, mmu-miR-6934-3p, mmu-miR-25-3p, mmu-miR-367-3p, mmu-miR-32-5p, mmu-miR-7036a-3p, mmu-miR-92a-3p, mmu-miR-669c-3p, mmu-miR-210-5p

microRNA set: protein xylosyltransferase activity (GO:0030158)
